# nasopharynx

Organism: Mus musculus
Source: Alliance of Genome Resources curated wild-type expression
Aspect: anatomical structure

Genes expressed here (12):
- Vegfb (vascular endothelial growth factor B): (TS20, RNA in situ) PMID:10340753
- Cfap100 (cilia and flagella associated protein 100): (TS24, RNA in situ) PMID:15953540
- Cfap92 (cilia and flagella associated protein 92): (TS24, RNA in situ) PMID:15953540; (TS26, RNA in situ) PMID:15953540
- Cdkn1a (cyclin dependent kinase inhibitor 1A): (TS26, RNA in situ) PMID:9651526
- Jag1 (jagged 1): (TS20, RNA in situ) PMID:12244550
- Vsnl1 (visinin-like 1): (TS23, immunohistochemistry) PMID:22138150
- Timp2 (tissue inhibitor of metalloproteinase 2): (TS20, RNA in situ) PMID:9285822
- Etl4 (enhancer trap locus 4): (TS23, RNA in situ) PMID:26678520
- Mdm2 (MDM2 proto-oncogene): (TS26, RNA in situ) PMID:9651526
- Trmt1l (tRNA methyltransferase 1 like): (TS24, knock-in reporter) PMID:17198746
- Gtf2i (general transcription factor II I): (TS20, immunohistochemistry) PMID:20642858
- Inhba (inhibin beta-A): (TS23, RNA in situ) PMID:21267068

Further genes annotated to more specific terms (39):
- Kcnj15 (potassium inwardly-rectifying channel, subfamily J, member 15)
- Muc5ac (mucin 5, subtypes A and C, tracheobronchial/gastric)
- Sdc1 (syndecan 1)
- Cfap157 (cilia and flagella associated protein 157)
- Ltf (lactotransferrin)
- Foxn2 (forkhead box N2)
- Iqcg (IQ motif containing G)
- Hes1 (hes family bHLH transcription factor 1)
- Tppp3 (tubulin polymerization-promoting protein family member 3)
- Pitx1 (paired-like homeodomain transcription factor 1)
- Vangl2 (VANGL planar cell polarity 2)
- Cfap144 (cilia and flagella associated protein 144)
- 1700024G13Rik (RIKEN cDNA 1700024G13 gene)
- Hoxa5 (homeobox A5)
- Krt5 (keratin 5)
- Nme5 (NME/NM23 family member 5)
- Prr15 (proline rich 15)
- Kcnj13 (potassium inwardly-rectifying channel, subfamily J, member 13)
- Drc1 (dynein regulatory complex subunit 1)
- Wnt10a (WNT family member 10A)
- Tgfbr2 (transforming growth factor, beta receptor II)
- Notch1 (notch 1)
- Saxo2 (stabilizer of axonemal microtubules 2)
- Vangl1 (VANGL planar cell polarity 1)
- Ptpn23 (protein tyrosine phosphatase, non-receptor type 23)
- Kbtbd11 (kelch repeat and BTB (POZ) domain containing 11)
- Spaca9 (sperm acrosome associated 9)
- Cdh1 (cadherin 1)
- Atp1a1 (ATPase, Na+/K+ transporting, alpha 1 polypeptide)
- Sp4 (trans-acting transcription factor 4)
- Lmna (lamin A)
- Eya2 (EYA transcriptional coactivator and phosphatase 2)
- Dnaaf1 (dynein, axonemal assembly factor 1)
- Hip1r (huntingtin interacting protein 1 related)
- Pidd1 (p53 induced death domain protein 1)
- Krt14 (keratin 14)
- Atxn3 (ataxin 3)
- Npnt (nephronectin)
- Prickle2 (prickle planar cell polarity protein 2)

Identifier: EMAPA:17670
Parent terms: part of nose; part of upper respiratory tract
Child terms with annotated genes: nasopharynx mesenchyme (4); nasopharynx epithelium (37)
